GO term: interleukin-4-mediated signaling pathway
Species: Homo sapiens
Database: Gene Ontology annotations
Description: The series of molecular signals initiated by interleukin-4 binding to its receptor on the surface of a target cell, and ending with the regulation of a downstream cellular process, e.g. transcription.
Identifier: GO:0035771
Synonyms: IL-4-mediated signaling pathway; interleukin-4-mediated signalling pathway
Parent terms: is a cytokine-mediated signaling pathway; part of cellular response to interleukin-4
Aspect: biological process
Evidence codes: IBA biological aspect of ancestor; IDA direct assay; IEA electronic annotation; IMP mutant phenotype; NAS non-traceable author statement

Genes annotated directly (8):
- JAK3 (Janus kinase 3): involved in, NAS (has input IL4) PMID:12574355; IDA PMID:7538655
- IL13RA1 (interleukin 13 receptor subunit alpha 1): involved in, NAS PMID:18243101
- IL2RG (interleukin 2 receptor subunit gamma): involved in, NAS PMID:18243101
- IL4R (interleukin 4 receptor): involved in, IDA PMID:10219247; NAS PMID:18243101; IBA
- JAK1 (Janus kinase 1): involved in, NAS (has input IL4) PMID:12574355; IDA PMID:7929391
- STAT6 (signal transducer and activator of transcription 6): involved in, IMP (has input IL4) PMID:12574355; IMP PMID:17210636; IMP PMID:36758835; IDA PMID:7760829; 1 more
- STAT5A (signal transducer and activator of transcription 5A): involved in, IDA PMID:17200144
- IL4 (interleukin 4): involved in, IDA PMID:10219247; IDA (has input IL4) PMID:12574355; NAS PMID:18243101; IBA

Complexes and other annotated entities (2):
- Interleukin-4 receptor-ligand type-1 complex: involved in, NAS PMID:18243101
- Interleukin-4 receptor-ligand type-2 complex: involved in, NAS PMID:18243101
